Organism: Homo sapiens
Source: MSigDB 2026.2.Hs, Human Phenotype Ontology

Members (122):
POMGNT1, MAF, IKBKG, TUB, OTX2, PTBP1, NSMCE2, LCA5, DAG1, POMK, LRP2, DSE, DYRK1A, TSPAN12, ALMS1, IPO8, KIF11, HMX1, PLOD1, POMGNT2, ALG12, TENM3, COL9A3, DNMT3B, CFH,
P3H2, COL4A1, FKTN, YAP1, P4HA2, PTEN, ADAMTSL1, ZFX, GNA11, CFI, RXYLT1, ALDH1A3, FZD5, TRAPPC2, NDP, MFRP, UBAP1L, TINF2, IMPG1, HLA-A, PRDM5, COL11A2, ADAMTSL4, CBS, FKRP,
ZNF408, FZD4, FRG1, AKT1, COL9A2, COL2A1, SIX6, CAPN5, CABP4, SPATA7, KCNJ13, CACNA1F, FOXE3, POMT1, BCOR, GNAQ, POMT2, ARL6IP6, NRCAM, EMILIN1, LRP6, GZF1, SMCHD1, ZNF469, XRCC4,
MAX, NHS, DUX4, VHL, B4GAT1, RAI1, CTNNB1, CHRDL1, CCND1, LAMB2, PAX2, ESAM, DUX4L1, PAX6, EFEMP1, CRPPA, NHEJ1, CTC1, PAK2, ATOH7, TRPM3, IMPG2, TUBGCP6, VCAN, RS1,
HLA-DRB1, LOXL3, COL9A1, COL18A1, COL11A1, CHST14, LRP5, LRAT, FAS, XYLT2, B3GALNT2, FBN1, RPE65, PTPN22, PRPH2, SETD2, BEST1, IGFBP7, BMP4, GMPPB, LARGE1, HYAL2

Gene set: HP_RETINAL_DETACHMENT
Retinal detachment. Separation of the inner layers of the retina (neural retina) from the pigment epithelium. [https://orcid.org/0000-0002-0736-9199]
Exact source: HP:0000541
